Organism: Homo sapiens
Source: Harmonizome dataset Klijn et al., Nat. Biotechnol., 2015 Cell Line Gene Expression Profiles
Set type: cell line
Association: gene-cell line associations by differential expression of gene across cell lines
Measurement: gene expression by RNA-seq

High expression (1469):
ZNF140, KCTD6, TMEM79, FSIP1, TMEM229B, LURAP1L, LAMTOR3, FAM234B, JKAMP, GPHN, ATP6V1G1, ERLIN2, NRAV, ARF6, PARD6B, ALDH9A1, TMEM68, S1PR5, GATA3, MRFAP1L1, LRIF1, TMED2, RAB11FIP1, DYNLL1, KLHL12,
TMA16, ASH2L, SPPL3, TFAP2C, ATP6V1D, MRPL42, TRMT5, ZNF268, FAM110A, COX6C, ZNF217, COQ5, DBNDD1, COMMD7, RABL2B, LAMTOR5, GATC, DCAF10, BRF2, SUDS3, BNIPL, ZNRF2, WWP1, MAPKAPK2, CFAP45,
ZNF605, DKFZP586I1420, CRABP2, SETD3, ING2, TMEM128, CRNKL1, SRSF9, YY1, NINJ1, UBQLN4, UBE2V2, CCDC175, ARF3, KDM5B, TMEM64, FRA10AC1, EAPP, TSTD1, ADNP, UBE2W, DIABLO, MT-TE, PEBP1, RHPN1-AS1,
ZNF19, CD9, TCTN1, SNX24, EXOSC3, OSCP1, ZBTB41, NAA20, CSNK2A1, BTG1, CFAP184, PPP1R3D, GPBP1, COMMD10, RCOR3, ETNK2, ARL8A, USP30, DHRS7, ATP6AP1, FKBP4, POLR3F, CYB5R1, DNALI1, ELOC,
GID8, ACOX3, MAP3K1, CSRNP2, TBC1D9, ZNF32, REEP1, LTAP1, TAF9B, NAB2, H2BC21, STAU2, TRPS1, DNAJC14, ZNF304, MACIR, ZNF264, BRD1, TMCO1, H2AJ, IPPK, RUNDC1, TPM3, ACTR10, BRD3OS,
BAG5, LAMTOR2, HDAC11, URAHP, RMND1, ZMAT2, LAPTM4B, ZNF552, LOC100507291, HHAT, FANCF, ZNF250, COPS9, DRC4, SERTAD3, PPM1J, ZNF649, ANXA9, LINC01588, NECTIN4, PIERCE1, NAT1, FRS2, COPS5, SAYSD1,
SEMA3C, GRINA, HCG25, NENF, ZNF16, DCPH1, CERS2, ZBED4, UQCC6, MEAF6, CHURC1, MT-ND6, IQANK1, TINCR, XKR9, MNAT1, ARPC3, NANOS1, SPEF1, TSPAN31, PEX19, SIX4, C7orf25, PSMA3, GGPS1,
IFT70A, SIAH2, OCIAD1, DCTN4, TADA2B, UBE2F, SCOC, RARA, MICU2, SLC66A3, PLPBP, FUNDC1, WDR26, ZMYND10, RAB25, POLR2K, RBIS, AP1AR, ZBTB6, SMIM22, UBE2N, VTI1B, SUCO, GGCT, LGALS8,
TSPAN13, H3P6, ZNF805, LCMT1, ABAT, ZNF623, RTL10, HSBP1, LIAT1, CRIP2, ZNF703, FAM174A, KNDC1, DYNLRB1, TCTN2, CBX3, H4C8, UBE2D3, RAP2C, LAMP1, TPSG1, ABHD11, FANK1, KDM7A-DT, VPS28,
C1orf56, NIPSNAP3A, NUDT9, MIR4761, KCTD3, IRX5, PPIL2, MED28, ARHGEF26, MPP2, OSER1, GZF1, KIAA0232, RAB18, ARF1, PLEKHF2, BTBD6, BBIP1, TOMM20, ATP6V1H, RDH11, MOCS2, GOLGA7, EFNA3, GREB1,
SCAMP1, TSNAX, ZNHIT3, DMAC2L, SPAG16, POGK, SIAH1, MT-TP, ASB8, IFITM10, DAXX, SUMF1, TAF11, ZNF664, ARFIP1, PTPRA, MIR4700, LCA5L, FKBP3, SKP1, IFT88, MGST3, RNF10, DHTKD1, HACD3,
VN1R1, PLIN5, RAB2A, ORMDL2, GALNT6, ZNF772, AK8, SNRPB2, TMEM9, NUDT12, AP4M1, CETN2, SERF2, GLO1, PHF20, DARS2, RETREG1, FNTA, NUBPL, PLA2G12A, PSENEN, FAM220A, IFT22, RTRAF, LYPLAL1,
BPHL, SDHC, MIR1282, MLF1, YPEL1, CRKL, RYR1, VDAC1, TRIQK, BHLHE40, SPTSSA, PPA2, H2BC8, HAX1, DAAM1, HBP1, EFNA4, ZMYM2, IRF2BP2, PPM1A, SRP14, ZMYND11, DNAL4, PEX11B, CACFD1,
SPATA17, C18orf32, EMC2, DEDD, SEPTIN8, RNF14, TMEM14A, PGBD2, SLC39A6, MED7, ARL1, SMIM19, ARG2, RHOT1, PLGRKT, RETREG3, PDRG1, MAP6D1, WNK1, KLHDC9, PDZK1, DENND6B, MIR4680, IGFALS, ABI3BP,
INE2, GTF2E1, STX6, MOCS3, SNAPIN, NKAIN1, EIF4EBP1, SNX16, RAB40B, REEP5, SRP9, SPA17, MT-TV, SOS2, RIT1, TMEM260, LOC93622, MKRN1, WSB2, ARID4B, UBE2Q1, MCCC2, CAP2, ZNF678, CFAP418,
BRF1, ANKRD46, PCMTD1, PEX11A, PPP2R5A, TYW2, RAB36, SMARCE1, MED4, COP1, TCEAL4, RHNO1, DSTN, PNCK, RAD23B, KCNK6, TMEM219, ZBTB46, PRSS8, CCNO, LRRC75B, LRRC46, MINDY3, EIF4E, ZNF350,
TPD52L1, MTIF3, COMT, UQCRB, PRUNE1, SIX1, CACNA1H, ZNF548, SNAP29, HADHB, PGGT1B, NBN, IFT70B, NHERF1, ARMC1, BAHD1, TOB1, CACNB3, C6orf62, GLUL, SLC50A1, EFNA1, MIR9-3HG, ZNF627, APH1A,
MRPL24, PIM3, UBTD2, GMFB, MAPKAPK5, PEX2, ARF5, ZC2HC1A, NUTF2, NORAD, THUMPD1, KIFAP3, SRPK2, TMEM209, BDH2, TMEM254, ZNF766, CMYA5, SMKR1, SNRNP35, SPAG5-AS1, RYBP, KIF3A, PIP4K2C, ABCA12,
TCFL5, FAM20B, PAK4, ZNF613, SLC19A2, LAGE3, CFB, UBE2E2, CACYBP, PPCS, ZNF160, WDR89, NDUFB4, RAB5B, WBP1, LOC100507577, SNX6, FUNDC2, TSPAN9, TRIM9, LSM1, MINDY1, CFAP206, GABPB1, TMEM192,
GSKIP, TGIF2, SH3BGR, TMBIM6, LMCD1, MT-ATP8, PKD1L1, ZNF416, MIER3, ZBTB22, VPS72, CXXC5, SAP18, BAG3, PTK2, ENOPH1, PSMD10, ERGIC2, NEMF, PGRMC2, POGZ, MDH1B, TMBIM4, PAPSS1, PSEN2,
TRIAP1, TMEM25, NECAB3, NAA30, NDUFA5, ZNF329, SPRTN, COG2, COMMD3-BMI1, PAIP2, VIRMA, BMI1, H2AC7, CPQ, YWHAZ, KRTCAP2, ARL8B, NAF1, TRAPPC13, NTPCR, EBAG9, SEC24B, FBXL5, TMEM203, SYCP2,
SPIDR, SMIM30, ODR4, CDC42SE1, PIGC, H3C4, DHFR2, TRAPPC9, PAPOLA, RSPH1, ZBTB12, EMID1, RBAKDN, MAPT, ZNRF1, HOMEZ, TIMM9, SPHAR, MSRB2, ANAPC7, NAPB, COMMD3, PDCD4, KTN1, CA12,
NUDT3, FOXH1, TMEM183BP, MEX3A, VDAC3, TMEM230, NUCB2, KIAA0825, CETN3, ARSD, S100A11, BCL9, RGL2, UBE3B, ATP5MC2, KAT6B, RNF139, IGF1R, STRN3, XBP1, SERF2-C15ORF63, VMA12, TADA1, ZNF467, NUDT16L1,
PSMA6, TTC39A, ZNF34, LRRC73, DENR, MIR4647, MUC1, TMEM106C, MTA3, FBRS, OSGIN2, ZFAND3, GNG13, TRAPPC2, DPH6, HSPA1A, GNB2, H2BC12, APMAP, NFKBIA, FAM217B, CRIP1, CDIPTOSP, KRT10, PAFAH1B3,
RIBC1, KANSL2, TRIM24, CGRRF1, ACSS1, YPEL5, KCTD13, FSAF1, DNAJC1, TMEM67, LOC100130093, OGA, YTHDF3, ZNF251, TEAD2, NSMCE2, BCDIN3D, SFXN2, ATG14, LYRM9, H3-3A, ATXN7L3B, MIR3198-2, PLXNB2, SMIM26,
LDAF1, CYB561, SIDT1, LIN7B, SLC46A3, VSIG10L, FAM177A1, TMEM63B, SNED1, ZFP14, ARSA, UBE2L3, MAPK11, LCMT2, RRN3, GNPAT, EBF4, RNF170, E2F5, CDH1, STK35, BTF3L4, RAB3D, ZNF3, LYSMD1,
AZIN1, RAB9A, LMF1, MT-TR, TP53RK, OTUD6B-AS1, CHMP4A, KLHDC10, MT-ND5, SNX2, CREB3L4, CDKN1B, ENSA, UBE2T, SPOPL, FBXO28, UBE2B, MIR4742, GABPB2, TAF5L, JMJD4, DENND2D, VPS52, PEX13, NDUFAF6,
CUL3, H2BC5, ZFP62, HEBP1, BCAS4, THAP1, ERBB3, BBS2, METTL18, MIR4271, ZNF14, ZBTB9, KDM7A, PAXIP1-AS2, LINC01176, NECAP1, ZCRB1, IGSF8, ZNF880, EIF2S1, DAPK2, THNSL1, C8orf76, C4orf33, GABARAPL2,
ZNF615, STARD10, RNF13, RAC1, NEBL, MT-ATP6, SMUG1, BCDIN3D-AS1, SNRPE, NDFIP1, HEMK2, BRAP, ZNF765, PLEKHA6, POLB, NSL1, DERL1, GPR107, LOC100049716, PIGH, TMEM9B, PPDPF, ATP6AP1L, H2BC18, MT-CO1,
SUOX, ZBED8L, C3orf62, HIF1A-AS2, ITM2B, ESRP2, USP38, ZNF281, TERF1, YTHDF1, VPS16, TIMM17A, MBOAT1, PFDN5, KIAA0040, MSI1, USP46, CATSPERQ, FAM184B, ISOC1, CCNK, SAMTOR, ZNF525, DZANK1, VAMP4,
CISH, TBCA, PRKAR2B, SCUBE3, ZBTB1, RAB22A, ZNF74, MOB4, COPZ1, ATP5PB, PIGX, SOX4, EPB41L5, RAB11A, NEK2, PPP1R15B, CCDC121, SMG7, EARS2, TP53INP1, CST3, IGSF9, ALG12, IST1, RHOB,
VPS37D, MFSD6, LSM14B, NRSN2, APLP1, ITFG2, ST3GAL1, SNORA72, DNAJA2, ALDH3B2, SNX4, CELSR2, TATDN3, ZNF610, CBLL1, PEX26, DUSP16, LOC100130027, HPX, ZNF189, TMEM150C, GNAZ, ATP5F1C, JMJD8, SLC38A6,
TMEM141, EXOC5, UQCC1, IDH2, MFAP3L, PLEKHA4, FAM185A, AP5M1, PAN3, YTHDF2, ZBTB10, PAQR4, AGGF1, GEMIN8, BRD3, WDR25, SUMO2, ATP5MK, CCDC87, CASTOR1, CLSTN3, BAG4, FZD7, BAIAP3, PYGO2,
C2orf76, DDAH2, ACTR6, CENPP, CMTR2, GPR137B, CCDC125, PRR19, RALGPS2, VMA22, KCTD10, OLFM2, TMEM70, ATP5ME, POC5, EPN3, JAK2, AGA, AIDA, ZNF517, CAB39L, FP6628, COIL, LIN37, PDIA3,
NHLRC4, DPY19L4, AIF1L, LINC00847, NTAQ1, TDRKH, ING4, FBXO21, EEF1AKMT1, MRTFB, LY6E, SAR1B, UNC119, KYAT3, B3GNT4, UBL3, PBX1, MT-ND4L, TOMM20L, TAPT1, DYRK1B, GRHL1, SMYD2, SELENOT, FCMR,
MT-TK, NAP1L4, TMTC4, ARHGAP39, ERMP1, SEPHS1, PRH1, PGAP3, SYNC, MCUB, UBC, ZNF768, UHMK1, ABCA11P, VPS37C, ZFTRAF1, DOLPP1, POLR2G, PDGFB, C17orf107, EGR2, TRIM13, DNAAF4, IRF9, ALKBH4,
CAPS, ELAPOR1, UQCC2, STARD5, UFC1, NAPA, NTAN1, SLC30A9, MAFG-AS1, PARG, NPDC1, ACOT13, STC2, DCP1B, C1orf226, MRPL13, RNF32-DT, LRRCC1, CDS1, ZNF213, TFAP2A, SLC8A2, IFT52, NVL, ZNF821,
CHURC1-FNTB, H2BC4, PIGU, H2BC20P, CD27-AS1, CYRIB, KCNJ13, TM9SF2, SEMA3F, RALGAPB, SOAT2, CNIH1, CMC2, THSD4, ZER1, SSR2, REM2, LRRC23, CCDC43, PCP2, ACOX2, SCYL3, IQCE, NDUFC1, KAT14,
ESD, CTSF, PYCR3, ALAD, CCDC91, PSME1, ZNF687, MRFAP1, LOC100505991, RNF103, C6orf47, DLG2, LOC338667, TBCK, ZNF12, LRRC27, HID1, VPS29, BBS1, AMZ1, ZCCHC3, INO80B-WBP1, TAS2R20, MARCHF5, PRORP,
ZNF547, CA5B, TIMM23, SYS1, H2AC6, BPNT1, COA3, LENG1, PSME3IP1, REST, PTGES3, FLVCR1, AMN1, TNNT1, UBAP2L, RSRC2, MSL1, CAMK2B, VAMP8, CFAP263, VCPIP1, CERS6, ZNF614, ZNF252P, PRKAG1,
TOP6BL, MAX, DNAJB6, RAB15, VEZT, FLAD1, FPGT, ZNF701, CPNE3, COX17, PPP2R5E, SEPTIN5, CDC73, DNAI7, C12orf76, EMP2, STMP1, IGFBP4, BLOC1S1, TRMT10C, ZFP1, CRCP, BAIAP2-DT, MAGOHB, MANBAL,
DAZAP2, IAH1, SLC11A2, PACC1, METTL14, WDR45B, LINC00957, SLC25A29, ZNF26, DGCR6L, SARNP, SELENOW, ELOVL5, CHTOP, MT-CO2, ZNF253, YIPF3, FAM47E, RPP38, CAMKK2, RSPH4A, LOC100506354, BOD1, NIT2, ASB13,
IGFBP2, SCYL2, RAPGEFL1, ADIPOR1, SMARCD2, RPL30, LARP7, RND1, TRIM36, ZNF385C, CABLES2, AMIGO2, ARFGEF1, PLPP6, TRAPPC2B, OBI1, ANGEL2, G6PC3, MT-TW, BLOC1S2, AIMP1, TMEM18, SEPT5-GP1BB, SCFD1, CNPY2,
OSTC, MGME1, CDK2AP1, HILPDA, TRAFD1, ZNF396, DORIP1, MTERF2, ADM2, LOC100507217, KLHL28, F11R, ZFP30, BLOC1S1-RDH5, DHRS12, RPL34, SETDB1, SCP2, RBM48, SPTLC1, FTCDNL1, DNAJC22, VPS35, PRPF40B, EIF3E,
ZHX1-C8orf76, H2BC7, RAB4A, ASAH1, CDC42, PHF13, UBAC2, STMN3, DHRS4-AS1, STAR, ZNF786, SYT12, FAM151B, JTB, ZNF816, LGALS8-AS1, TDRD3, ZNF680, HSPA1B, MRPL51, GRTP1, PRCC, STRBP, MACROH2A1, ELF2,
CTBP2, KLHL22, NUCKS1, HSDL1, R3HDM2, COX7C, ZNF721, SMARCD3, MORN2, FOXP3, SERPINE3, CMBL, METRN, GIN1, HSPB1, ZBTB8A, TM9SF4, TMEM232, SULT2B1, PRR13, EEIG1, RMND5B, MT-TG, CRNDE, TBK1,
HNRNPK, CHMP2A, ACBD3, RXRA, HPCA, CASP6, GGH, ANKS1B, HSPA1L, CARD9, SSR4, EIF3H, ATP6V1C1, PPP6C, PMF1, SYT7, DHRS13, SELENOO, CDK5, PTP4A2, POLR2J, KCNH3, GSDMA, NEDD8, GALNT11,
CHMP4B, TCEA3, RHBDD2, PDZD7, TRUB2, MAST4, ACVR1B, FBXO15, PATZ1, ZNF92, AKTIP, LAMB2P1, GDI1, SKIDA1, TOMM70, PHF11, RNASEL, PPP2CA, RBAK, MORN3, PREX1, PHF2, KIAA1217, SCO2, CLDN4,
CNIH4, ATP6V0E2, IARS2, TSPAN5, CCDC112, CRELD2, ARSG, MMP11, SYCP3, SYNE4, VPS45, SMAD1, PPIP5K1, SSBP2, NEDD8-MDP1, UGCG, ZNF506, SPIN1, TOMM6, NPC1L1, PFDN2, OMA1, KCTD15, ZNF419, KRCC1,
ZNF587B, CHFR, LRFN1, UBE2D2, RPRD2, PDZD11, SFT2D3, WFS1, ZNF7, KREMEN2, KBTBD7, RPL17-C18orf32, CNOT4, MRPL15, COPS4, WNT4, USP21, PIGM, TBX1, ZNF148, DCUN1D4, REEP6, CD81, SRP19, BCL7A,
PRDM4, LAPTM4A, CATSPERG, SELENBP1, COQ10B, EGFL7, CMC4, MTPAP, ZNF468, ARID4A, COQ7, MRPS33, NXT1, CMAS, LARGE1, PIK3R2, EBPL, NFIA, NAPA-AS1, CBY1, TFG, TBCC, COMMD5, ARMCX6, EXOC8,
ZBTB42, RABIF, KIF26B, MYL6, AP1S1, CFAP43, RPS20, C1orf35, H2BC6, KBTBD4, CDKN1A, TGFB3, ARL6IP1, FBXL17, COX6B1, LOC283335, SUMO1, SFXN5, COG6, MANEAL, CTBP1-DT, LOC100131347, ZNF773, SLC27A4, ZNF233,
RASGRF1, THAP6, YEATS4, BICRAL, BEST1, CENPBD1P, PEX12, SLC2A4RG, ELMOD2, TMT1A, MAPK1, RAD21, CTCF, C1QTNF6, CIAO3, NDUFS5, LOC374443, GNPTG, STK3, ATP13A2, GAS5-AS1, NDUFA3, HAPSTR1, PMVK, PCGF3,
UBE2R2, ZNF134, TERF2IP, ADO, LOC100506679, ZNF487, INTS6, TLE3, SEPSECS, RGS11, RNF187, SUSD2, MTX1, DNAH10, CILP2, ZBTB18, PCMTD2, TMEM147, FBXL2, RNF114, TMEM168, ZNF561-AS1, MCF2L, RAE1, CTPS2,
LNX2, CCDC59, RPS6KC1, NFYB, ALG1L1P, SEMA4C, DDHD2, SPINT2, VASH2, SEMA4A, IRS1, RAB3A, DNAJC19, SNRPF, NDUFA2, PRRG2, MPP3, ZMYM5, MYCBP, NSG1, ASTN2, ZXDA, GGNBP2, TBC1D20, MYLIP,
MYORG, SDF2, ANXA6, SLC16A6, TMED4, RARG, STUB1, TMEM164, P4HTM, SLC7A8, JARID2, ELMO2, KLHL9, NEK11, GJA9-MYCBP, SLC25A51, BTBD9, C19orf73, LSM14A, ZFP90, SBK1, CCNG2, ZNF75A, FBXO3, OCRL,
LOC100289097, NME3, DCAF6, ENAH, GDAP1, EVL, RNF20, DDR1, SLC35D4, C22orf15, SS18L1, ZNF385A, SATL1, DDRGK1, ATP6AP2, HADH, FCSK, GET1, CHMP5, LOC728024, UBN2, GPAT4, CELF5, LRRC1, LINC00467,
SLC26A11, MGAT4A, SEM1, EIF2AK1, GNAS, LOC283038, TMEM167B, SLC25A18, RPL24, CLU, TSEN15, DPY30, CTSD, GSE1, CAMLG, TENT5C, MARCKSL1, COPRS, SYDE2, PPP4C, NACA, B4GALT3, MEIS3, SH3GLB2, RPAP3,
THAP7, CPEB4, PTGES, ADSS2, PRKRIP1, ZNF260, PER2, IFT81, NFIB, CSTF2T, NR4A2, NT5C1B-RDH14, COPS8, RRP15, DNAAF19, CELSR1, PEF1, SDC4, TOP1

Low expression (158):
DNMBP-AS1, ATAD3B, ADPGK-AS1, SMG1P5, PRKAA1, ATP1B3, EIF3G, ARAP1-AS2, LOC100132272, MTRF1L, MMS22L, OGFRP1, MUSTN1, PRPF8, C1QTNF12, CDK11B, STXBP5-AS1, RYR3, TYK2, SNORD83B, HSD17B11, MIR1181, CEP192, MYO9B, RDH5,
DUS3L, GRIN2D, ANKLE1, LDLR, MRPL18, CCDC134, DNM2, MIR93, CCDC93, SNORD45C, AKAP8, GPATCH2L, LOC100506235, CENPV, ATAD3C, METAP1D, NPHP3-ACAD11, CACTIN, DNMT1, PSMC1, TRMT1, ETV3L, XRCC3, ATP8B5P, LOC727896,
APBA3, SREBF2, DNMBP, LOC100288123, PLEKHM2, CBLN3, LOC100289511, FCF1, QPCTL, AP1B1, TTLL4, NEU3, SLIRP-OT1, KHSRP, SNHG10, MRPL4, BTAF1, CDK11A, ENO1-AS1, UBR4, ZFYVE26, HIRA, KIF4B, TYMSOS, URB1,
ORC1, SART1, RAB11B-AS1, ZNF391, ARID5A, MDN1, PITPNB, ARAP1, SPDYE1, CDC37, LMNB2, TMED8, EYA3, SLC9A6, SRM, ZNF142, GPR75, WDCP, RNF126, MATK, CHAF1A, KEAP1, DLST, PNPLA6, CYTH3,
LYSMD4, ACSL4, CACTIN-AS1, NDUFV1, SNORA40, RNMT, ACAD11, IKBKG, ZKSCAN8, LOC100507462, ANKRD36, ANAPC1, BORCS8-MEF2B, LCOR, MCM5, FTH1P3, CAD, BRD4, FARSA, THOC5, CCZ1B, NDEL1, RRN3P3, TGFBRAP1, KLHL2,
ATG2A, LOC730098, CCDC150, PNLDC1, GRK5, STX10, ATP11B, FZD5, ZBTB11-AS1, RAD23A, TP53I3, NUMB, YJU2B, ZZEF1, JOSD1, KXD1, ATAD3A, ADCY3, MTO1, GPN2, GNRH1, MRTFA, SNORD35A, PRDM10-DT, PPAN-P2RY11,
C2CD3, CENPO, IL4I1, STARD4, TMPRSS5, PRMT2IP, RANBP3, JMJD1C

Gene set: BT-483
